Organism: Homo sapiens
Source: Harmonizome dataset DisGeNET Gene-Disease Associations
Set type: disease
Association: gene-disease associations curated from genetic association studies
Measurement: genetic association by data aggregation from genome-wide association and other genetic association studies

Genes (51):
ACKR3 ADRA1A ADRA2B AGTR2 BPIFA1 BPIFB1 BRS3 CDC25C CDKN1A CFTR CHI3L1 CXCL5 CXCL8 CXCR1 CXCR2 CXCR6 CYP2C19 DCTN4 EDNRA ENG ETV5 FAM13A FCGR2A GABPA GPR42
GRK2 IFRD1 IL1B IRF1 KCNMA1 LIPE LPAR2 MBL2 MPO MUC5AC NFE2L2 NOS3 PPARG SCNN1A SCNN1B SCNN1G SLC12A9 SSTR4 TGFB1 TLE5 TLR1 TLR2 TLR5 TNF TNFRSF1A
ZFP36

Set: Pulmonary Cystic Fibrosis
Link: https://www.disgenet.org/browser/0/1/0/C0392164
